Compound: TBA-7371
Species: Homo sapiens
Database: Probes & Drugs

Targets (7):
- DPRE1: inhibitor; drug target
- PDE6A (phosphodiesterase 6A): biochemical pActivity 5.31
- PDE6B (phosphodiesterase 6B): biochemical pActivity 5.31
- PDE6C (phosphodiesterase 6C): biochemical pActivity 5.31
- PDE6D (phosphodiesterase 6D): biochemical pActivity 5.31
- PDE6G (phosphodiesterase 6G): biochemical pActivity 5.31
- PDE6H (phosphodiesterase 6H): biochemical pActivity 5.31
